Organism: Homo sapiens
Source: Harmonizome dataset HMDB Metabolites of Enzymes
Set type: metabolite
Association: protein-metabolite associations by manual literature curation
Measurement: association by literature curation

Genes (120):
PNPLA4, PLCD3, RASGRP2, PRKCA, PLCB3, ARHGEF2, DGKG, AWAT2, CDIPT, VAV2, ARHGAP29, ARAF, PLEKHM3, MOGAT3, PLPP3, RASGRP4, MOGAT2, PRKD3, TRPC6, CHPT1, TNS2, PNPLA2, PITPNM1, ROCK2, PLCD4,
PRKCB, DGKI, PLCZ1, PLPP1, RASGRP1, PRKD2, LPL, GMIP, LIPG, DGKZ, UNC13B, PRKCG, PRKCZ, PRKCD, TRPC7, DGKB, PNPLA3, PLPP2, PLCH1, ARHGEF28, AKAP13, GAL3ST1, CDS1, DGAT2L6, UNC13C,
PLCB1, MYO9A, UNC13A, MYO9B, DGKA, CDC42BPB, DGAT2, LIPF, LIPE, PLEKHM1, SNTG1, PRKD1, VAV3, CEL, AGK, CDS2, PRKCI, DGKH, PNLIPRP2, DGKK, PLCG1, DGKE, AWAT1, PRKCE, PNLIPRP3,
PNLIP, CDC42BPG, PCYT1A, RASGRP3, KSR1, ROCK1, RASSF5, PLCB2, DGKQ, PLEKHM1P1, PLCD1, DGKD, PLCB4, PNLIPRP1, CHN2, STAC, RASSF1, PRKCH, ARHGAP45, CIT, DGAT1, PRKCQ, PLCH2, CHN1, TRPC3,
STAC2, KSR2, STAC3, BRAF, DAGLA, CDC42BPA, DEF8, VAV1, SGMS1, PGS1, PLCG2, LIPC, MOGAT1, PDZD8, RAF1, RACGAP1, DAGLB, RAPGEF2, PLCE1, SGMS2

Gene set: DG(18:4(6Z,9Z,12Z,15Z)/22:5(4Z,7Z,10Z,13Z,16Z)/0:0)
Link: http://www.hmdb.ca/metabolites/HMDB07351
